GO term: metal ion sequestering activity
Species: Rattus norvegicus
Database: Gene Ontology annotations
Description: Binding to a metal ion to prevent it from interacting with other partners or to inhibit its localization to the area of the cell or complex where it is active.
Identifier: GO:0140487
Parent terms: is a molecular sequestering activity
Child terms with annotated genes: calcium ion sequestering activity (3); iron ion sequestering activity (3); zinc ion sequestering activity (1)
Aspect: molecular function
Evidence codes: EXP inferred from experiment; IDA direct assay

Genes annotated directly (1):
- Myt1l (myelin transcription factor 1-like): enables, EXP PMID:10606515; IDA PMID:10606515

Further genes annotated to more specific terms (7):
Casq1, Casq2, Fth1, Hrc, Lcn2, Naglu, Slc39a4
